Organism: Homo sapiens
Source: miEAA, miRPathDB GO Biological process mature

microRNAs (2):
- hsa-miR-16-1-3p
- hsa-miR-223-3p

microRNA set: regulation of centrosome duplication
